Compound: WAY-339058
Species: Homo sapiens
Database: Probes & Drugs

Targets (4):
- CYP1A2 (cytochrome P450 family 1 subfamily A member 2): biochemical pActivity 4.8
- CYP2C19 (cytochrome P450 family 2 subfamily C member 19): biochemical pActivity 4.9
- CYP2C9 (cytochrome P450 family 2 subfamily C member 9): biochemical pActivity 5.1
- CYP3A4 (cytochrome P450 family 3 subfamily A member 4): biochemical pActivity 5.45
